Therapeutic Target Database, literature-reported target

Drugs by highest clinical status
Investigative: phloretin (blocker (channel blocker))

Function: Functions as antiporter and contributes to the acidification of the endosome and synaptic vesicle lumen, and may thereby affect vesicle trafficking and exocytosis. May play an important role in neuronal cell function through regulation of membrane excitability by protein kinase C. It could help neuronal cells to establish short-term memory. Mediates the exchange of chloride ions against protons.
Class: Chloride channel
Synonyms: H(+)/Cl(-) exchange transporter 3; ClC-3
Gene: CLCN3
Target: Chloride channel protein 3 (CLC-3)
